Organism: Homo sapiens
Source: miEAA, NPInter mature

microRNAs (1):
- hsa-miR-106a-3p

microRNA set: RP4-555D20.2
